GO term: MAP kinase kinase kinase kinase activity
Species: Danio rerio
Database: Gene Ontology annotations
Description: Catalysis of the phosphorylation of serine and threonine residues in a mitogen-activated protein kinase kinase kinase (MAPKKK), resulting in activation of MAPKKK. MAPKKK signaling pathways relay, amplify and integrate signals from the plasma membrane to the nucleus in response to a diverse range of extracellular stimuli.
Identifier: GO:0008349
Synonyms: MAP4K activity; MAPKKKK
Parent terms: is a protein serine/threonine kinase activity
Aspect: molecular function
Evidence codes: IBA biological aspect of ancestor; IEA electronic annotation

Genes annotated directly (4):
- map4k3b (mitogen-activated protein kinase kinase kinase kinase 3b): enables, IEA
- map4k1 (mitogen-activated protein kinase kinase kinase kinase 1): enables, IEA
- map4k5 (mitogen-activated protein kinase kinase kinase kinase 5): enables, IEA; IBA
- map4k3a (mitogen-activated protein kinase kinase kinase kinase 3a): enables, IEA
